Organism: Homo sapiens
Source: Harmonizome dataset Pathway Commons Protein-Protein Interactions
Set type: interacting protein
Association: protein-protein associations from low-throughput or high-throughput protein-protein interaction data
Measurement: association by data aggregation

Genes (2):
- MLNR (motilin receptor)
- HNF4A (hepatocyte nuclear factor 4 alpha)

Gene set: MLN
motilin. This gene encodes a small peptide hormone that is secreted by cells of the small intestine to regulate gastrointestinal contractions and motility. Proteolytic processing of the secreted protein produces the mature peptide and a byproduct referred to as motilin-associated peptide (MAP). Three transcript variants encoding different preproprotein isoforms but the same mature peptide have been found for this gene. [provided by RefSeq, May 2010] (NCBI Entrez Gene Database, 4295)
Link: http://www.ncbi.nlm.nih.gov/gene/4295
